# PMC3672751-bcr3403-S15.XLS-up In 2 datasets-Unnamed 6

Organism: Homo sapiens
Source: Enrichr library Rummagene signatures
Set type: gene sets mined from supplementary tables of open-access papers
Resource: https://rummagene.com/

Labelled up (172):
TBX15, ALAS2, KCNJ8, TBX4, STMN4, LDB2, PROX1, LRRN1, HOXD8, MYH3, ANGPTL1, CTNNA2, PDE8A, ST6GALNAC5, PCBP3, MAB21L1, MYCT1, FOXP2, GAP43, EBF1, FGF18, CD38, ASB4, FLT4, NFIA,
PITX2, MEGF10, MEOX2, DNMT3A, KERA, IGF2, KLHL4, RASGRP3, PRND, ADAMTSL1, APLNR, CDH5, NR2F1, SP5, ADAM19, CORO1A, CREB5, ACTC1, LHX9, TUBB3, GJC1, DPYSL4, SLC16A13, MRC2, ZC3H13,
SH3GL3, GPR88, LAPTM5, PCDH17, CUX2, RHOBTB1, PDE7B, B3GALT1, CD248, KIF1B, ZEB2, HOXB5, C1QB, GDF10, MRC1, ADAM12, NRP2, PCDH19, RAPGEF3, KLF12, FABP7, ALX3, ABLIM3, CBLN4, ELAVL2,
SLC35F1, NID2, GNG2, TEK, KCND2, TLL1, FGF7, SOX11, ADGRA2, APCDD1, HOXA10, CRKL, LYVE1, LAMA4, EPHA4, PELI2, SLC4A1, PAQR8, C5AR1, FLI1, C1QTNF7, FNDC5, MEIS2, PCDH10, KIF26A,
SEMA5A, GNGT2, HSPA12B, TMEFF2, PF4V1, AGTR2, EBF3, PRRX1, GLIPR2, GABRA4, CACNG8, ARID5B, KCNE3, TGFBI, CD40, PDGFRA, OLFML1, MEST, EDNRA, TNNT1, BCL6B, DMRT2, PTPRD, EFNB2, HOXD9,
ZFHX3, RUNX1T1, GIMAP4, CLDN5, LOXL2, GNB4, FLRT2, F13A1, TYROBP, TMOD2, OSR2, BCL11B, EPHA3, CNRIP1, KIF26B, CAMK2A, IGF2BP3, NCAM1, NAP1L2, SGCD, TBC1D15, PROKR1, HAPLN1, HPGD, CDON,
KLF14, SNCA, ZDHHC15, PDGFRB, ENAH, AFF2, SMOC2, LPAR4, CRABP1, AXIN2, LIN7A, KCNA5, PCDH12, PF4, SHOX2, CD93, ERG, MGAT3, OGN, HECW2, LEF1, LRRC17

Study: PMC3672751
